Organism: Mus musculus
Source: Gene Ontology annotations
Aspect: biological process
Evidence codes: IBA biological aspect of ancestor; IEA electronic annotation; ISA sequence alignment; ISO sequence orthology; ISS sequence or structural similarity

Genes annotated directly (6):
- Atp5f1e (ATP synthase F1 subunit epsilon): acts upstream of or within, ISA PMID:10727396 | involved in, IEA
- mt-Atp6 (ATP synthase 6, mitochondrial): involved in, IEA; ISS; IBA; ISO
- Atp5f1a (ATP synthase F1 subunit alpha): involved in, IEA; ISS; IBA; ISO
- Atp5f1b (ATP synthase F1 subunit beta): involved in, IEA; ISS; ISO
- Atp5mg (ATP synthase membrane subunit g): acts upstream of or within, ISO PMID:10361692 | involved in, IEA
- Atp5mc1 (ATP synthase membrane subunit c locus 1): involved in, IEA; ISS; IBA; ISO

Genes annotated directly: involved in, IEA (5):
- Atp5pf (ATP synthase peripheral stalk subunit F6)
- Atp5me (ATP synthase membrane subunit e)
- Atp5po (ATP synthase peripheral stalk subunit OSCP)
- mt-Atp8 (ATP synthase 8, mitochondrial)
- Atg5lrt (ATP synthase, H+ transporting, mitochondrial F0 complex, subunit G, retrotransposed)

Genes annotated directly: involved in, IEA; IBA (6):
- Atp5f1c (ATP synthase F1 subunit gamma)
- Atp5f1d (ATP synthase F1 subunit delta)
- Atp5mc2 (ATP synthase membrane subunit c locus 2)
- Atp5mc3 (ATP synthase membrane subunit c locus 3)
- Atp5pb (ATP synthase peripheral stalk-membrane subunit b)
- Atp5pd (ATP synthase peripheral stalk subunit d)

Further genes annotated to more specific terms (51):
Atp5mf, Mims2, mt-Nd1, mt-Nd2, mt-Nd3, mt-Nd4, mt-Nd4l, mt-Nd5, mt-Nd6, Ndufa1, Ndufa10, Ndufa11, Ndufa12, Ndufa13, Ndufa2, Ndufa3, Ndufa5, Ndufa6, Ndufa7, Ndufa8, Ndufa9, Ndufab1, Ndufb1, Ndufb10, Ndufb11,
Ndufb2, Ndufb3, Ndufb4, Ndufb5, Ndufb6, Ndufb7, Ndufb8, Ndufb9, Ndufc1, Ndufc2, Ndufs1, Ndufs2, Ndufs3, Ndufs4, Ndufs5, Ndufs6, Ndufs7, Ndufs8, Ndufv1, Ndufv2, Ndufv3, Sdha, Sdhb, Sdhc, Sdhd,
Stoml2

GO term: proton motive force-driven ATP synthesis
The chemical reactions and pathways resulting in the formation of ATP driven by transport of protons across a membrane to generate an electrochemical gradient (proton-motive force).
Identifier: GO:0015986
Parent terms: is a ATP biosynthetic process
Child terms with annotated genes: proton motive force-driven mitochondrial ATP synthesis (65)
